Organism: Homo sapiens
Source: Alliance of Genome Resources disease annotations
Evidence codes: IAGP association of genotype and phenotype

Associated genes (1):
- CTSC (cathepsin C): implicated, IAGP PMID:10593994; IAGP

Disease: Papillon-Lefevre disease
An ectodermal dysplasia that is characterized by palmoplantar keratoderma associated with early-onset periodontitis and has material basis in homozygous or compound heterozygous mutation in the cathepsin C gene on chromosome 11q14.
Identifier: DOID:3389
Synonyms: Haim Monk Syndrome; keratosis palmoplantaris with periodontopathia; keratosis palmoplantar periodontopathies; keratosis palmoplantar periodontopathy; palmoplantar keratoderma with periodontitis; PALS
Parent terms: is a autosomal recessive disease; is a tooth disease; is a ectodermal dysplasia; is a periodontal disease; is a palmoplantar keratosis
